skeletal muscle satellite cell differentiation
Homo sapiens, miEAA, miRPathDB GO Biological process mature

microRNAs (3):
hsa-miR-128-3p, hsa-miR-144-3p, hsa-miR-153-3p
